Organism: Homo sapiens
Source: Harmonizome dataset Roadmap Epigenomics Histone Modification Site Profiles
Set type: histone modification site profile
Association: gene-histone modification site profile associations by modification of histone near gene in cell or tissue
Measurement: histone DNA-binding by ChIP-seq

Genes (670):
GSG1L, NCMAP, SIX4, LRIT2, SORBS2, MYH2, CACNB2, RAB27B, MIR2681, PLPPR4, PIP, ARHGAP6, AMPH, TUBA8, LMX1A, LY75, PTGIS, IL1RN, ANKK1, CCKBR, CXCR4, SLC10A4, TTC3P1, BCRP2, ANKRD18B,
MIR203A, ILDR1, B3GALT5-AS1, CCDC172, ADRA2B, HES2, ABTB3, MIR504, LRRC30, ELOVL7, NPHS1, SSTR5, PID1, HSPA12A, CT62, SHISAL2A, CLDN9, LINC00272, BAIAP3, HRH2, NRG3, H2BC7, DPYS, CDO1, GPR149,
TRIM67, MTMR8, ARL5C, VTRNA2-1, PLEKHG6, COL6A5, CCL15, BEGAIN, TEAD2, RUBCNL, HPSE, LRP2, LOC100131047, TCHH, DYDC1, CYB5R2, EPHB4, FERD3L, ADGRG7, KLK13, NFATC2, ATP2B2, TESMIN, KCNIP4, WNT5A,
CPLX3, MXRA5, TBX21, RYR2, B4GALNT3, GSC2, RIMS1, GAL3ST4, ATP2A3, PDLIM1, ITIH2, LOC341056, MIR34B, PTCHD3, CHST13, FREM3, ANPEP, OR10A3, STYK1, PCSK1, IRX6, SLC16A3, ADCY4, SCGB1D1, CCL2,
PROKR1, CARD10, CLDN18, IKZF3, MRGPRG-AS1, GALNTL6, TMEM151A, LRRC71, PTGER4, MYCNOS, LOC401463, ZAR1, SLCO2A1, NKX6-1, TTC34, NOL4, ADAMTS14, RPRML, IFITM1, HFM1, RHBG, FBXO41, ARB2BP, UGT3A2, LOC646268,
PRSS55, OXR1, STC1, OR2W5, SYT1, CNR1, ADAMTS9-AS2, SLC6A2, LINC03103, LOC283038, SLC9A3, CHN2, CADM3, KRT28, KCNE3, CLEC14A, ADGRG6, LY75-CD302, LOC648987, DENND3, LOC100507389, ACSS3, SYCP1, LSR, PNMA3,
WNT3A, COL5A1, SH2D3A, GPR158, ARHGEF6, PLAU, AKAIN1, NMUR1, BOC, ST8SIA2, PTH2R, OVOL2, ICAM5, CERS3, SLC30A8, LRRC38, M1AP, RHOXF1, ESM1, KCNS2, MICAL2, SP5, L3MBTL1, FAM138D, CYP2S1,
NYAP2, TAS2R7, DEFB134, TMEM235, DAW1, STX1B, RAB38, SORCS3, LOC653486, SYPL2, PERP, BARHL2, EMILIN2, PNOC, ARHGEF26, MTUS1, C2CD4C, OR5I1, RNF223, BPIFC, INPP4B, LCN10, SACK1G, NPPC, FABP1,
TM4SF5, PRSS56, MIR3150B, S100A12, VSTM5, PTCHD1, MUC5B, CTSG, KRTAP1-5, PDLIM3, SLC60A1, FCAMR, PAK6-AS1, BDKRB2, RBMS1, KRTAP5-5, CRHBP, SLFN12, NMS, CXCR1, LINC01551, KIF26B, VWA5B2, NUDT16L2P, RXFP3,
CHRM4, TMEM100, NXPH2, NEFM, SYNPR, SACK1B, CLDN1, OR2W1, ACSL4, DRC11, TIMP3, NEURL1, NNMT, GALP, RAD51AP2, DLL4, SHISA2, CALHM6, TNC, IDH3G, PRR35, ARTN, MACROH2A2, MGAT5B, FBLN2,
TMEM45B, DGKI, ZP4, OR52D1, DOK7, ACADL, LY6E, SCEL, GIP, FXYD6, PALM2AKAP2, ADAMTS20, CELF5, SP7, MMP28, FBN3, RASEF, MIR320B1, DKKL1, GRIP1, ITGA11, TCHHL1, LOC283731, ACOT12, TMEM176A,
MIR4520-1, LRRK1, ARHGAP25, ARHGEF26-AS1, OR10A5, JHY, LIPG, IL36A, ACP5, KRT33B, RBFOX3, UCMA, SHISAL1, HDX, NKX6-3, ST8SIA4, MSI1, PIANP, CAMK2N2, PRX, TPM1, MLXIPL, SLC8A2, KCNG4, CDKL5,
CAMSAP3, F2RL1, TOX3, CIDEA, DCC, BTG4, MFSD2B, DMBT1, MIR4268, GBGT1, CRACDL, MTMR1, FZD10, KISS1, OR52E8, ALOX12P2, CELSR1, SLC6A4, UGT1A5, MIR299, LRRC3B, NANOG, PGBP, XKR4, SLC66A1LP,
LINC01621, MIR502, APLN, FGF5, ABCC3, ALPI, DYDC2, MYCN, PDYN, LCE5A, ANTXR1, WNT9B, MIR4450, CRX, TRPM1, RAG1, SCIN, KCNS1, SRMS, SLC40A1, ROCK1P1, ADAM11, SERPINE1, UNC5D, SCGB3A1,
UPB1, ADAM6, LOC285889, CRYBB2, GATA4, F13A1, DMRT3, PYY, LOC646862, OVCH2, CD34, SORCS1, C1QTNF1, ADORA2A-AS1, RSPO2, ACTR3C, CHST11, CD99P1, EPS8L1, DOK6, KCNA5, SELENOV, MIR9-1HG, LRRC3, MIR379,
FFAR4, KRTAP12-1, KCNJ8, KRT38, ANKRD55, ERC2, ART5, SLC4A11, C1QTNF4, FAM184B, CYP1B1, CHRNA2, RTL4, HTR2C, CAVIN3, TTC22, PTGES, PIK3CD, ADAMTSL3, WNT11, DRD3, LOC643802, AMIGO2, S100A11, XKR7,
CLMB, GPR153, VWC2, ADGRL4, PCSK9, CRLF1, LRRN4, SPINK2, RBM41, SLC36A2, NIBAN1, SGCZ, TBL1Y, TREML4, GABRG2, ASTN1, GPR6, EMILIN3, TGFBI, HCN1, RXRG, HCG4, CDH7, PLA2G7, CA4,
HTR5A, NCAN, ERVMER34-1, SPACA3, RASSF6, SIGIRR, ETNPPL, SLC15A1, PDE1C, MEGF11, ZBTB7C, FLJ16779, FAM162B, VASH2, ISLR2, CNTN2, RBM46, IGF1, KRTAP3-3, CRIP1, PHEX, MCF2L, NKAPL, MUC12, LOX,
PTPRO, EMB, HBA2, IRX1, SULT2A1, FGF4, SCGB1C1, FATE1, GIPR, ERN2, QRFPR, KPRP, GRIP2, COL24A1, TFAP2E, ADAMTS5, OXTR, LRRC25, CHAD, MLNR, KLHL35, SEC14L3, GRP, MDFI, SNX16,
PTPRR, MIR3150A, E2F8, CLXN, SPRR2A, DEFA10P, AXL, NRG1, ETS1, DOC2B, H1-7, WFDC6, GMNC, LHFPL3, AWAT2, TBX20, OTC, TMPRSS13, FRMPD1, MIR203B, GPR26, C1QC, SHE, MLC1, SLC25A48,
LHCGR, PODN, POU3F4, MIR483, C7orf33, DRD4, NMBR, ACP7, RPP25, PCDHGC4, BARX1, GAD1, ELMOD1, MATK, KLHL1, CDH5, PPBP, NPTX2, H2BC10, LZTS1, LY6E-DT, MIR663A, CLDN5, ABO, CLCN4,
LAMP3, SLC4A3, IGF2BP2-AS1, SDR42E1, MXRA8, SEC14L4, PRRX1, LEP, LOC200726, LINC00426, EVC2, PAQR5, GUCY1B2, GRM6, TTC9B, DOC2A, BPIFA4P, LOXL2, FBXL16, CYYR1, NPNT, PPP1R1A, LINC01565, NAGS, OR1I1,
ST8SIA6, ADAMTS16, SEMA6D, MIR411, MIR4752, KRT16, SLC16A5, PKP2, LECT2, ANXA3, NPW, HOOK1, MIR377, PWWP3B, LOC644145, TDRD10, KRT74, SLC12A8, SCUBE3, IL17REL, NEBL, CTSL3P, PDE1B, IL33R, OR8B8,
MIR9-2, CCL16, SYT2, TEX26, SIGLEC7, FXYD5, CPAMD8, CASKIN1, DIO3, KRTAP9-3, SLC16A10, SHISA8, EXPH5, TEX36, FLJ36000, NTN3, VSX1, PRLH, RFX6, ASCL2, RETN, GPR88, SST, DOCK2, KCNJ15,
LINC00029, IGFN1, NOTO, MIR4291, CDH13, TRPC5, TMEM266, AQP4, EFNA2, GABRG3, CADPS, IRF8, PATE1, PNMT, AQP3, FST, TERT, CST3, NFE2, NBL1, RASSF10, LOC646999, TLR2, ADAM8, WNT7A,
GIMAP5, OR1N2, DGKZ, ADRA2A, CDH12, FIBIN, RBFOX1, RGS22, KCNG3, PHLDA2, HES4, SLC17A8, LRRC8E, ONECUT2, GHR, LOC400940, CCND1, NMU, LILRB2, GDF7, DPYSL3, TP53AIP1, RP1L1, IRX4, KCNE5,
MAGEB4, PCDHA2, FBLIM1, DDX53, CFAP144, LMOD1, KRT9, ESX1, OR1G1, TMEM255A, CCR2, PEX5L, FOXI3, RAB3C, MYO1F, CNTN5, TMEM196, RGS7BP, FFAR2, FAM201A

Gene list: H3K27me3_Brain Substantia Nigra
